Organism: Bos taurus
Source: Gene Ontology annotations
Aspect: molecular function
Evidence codes: IBA biological aspect of ancestor; IEA electronic annotation; ISS sequence or structural similarity

Genes annotated directly (5):
- DDIT4 (DNA damage inducible transcript 4): enables, IBA; IEA
- PI4KB (phosphatidylinositol 4-kinase beta): enables, IEA; ISS
- RBM7 (RNA binding motif protein 7): enables, ISS
- RIPOR2 (RHO family interacting cell polarization regulator 2): enables, ISS
- ZFP36 (ZFP36 ring finger protein): enables, IEA; ISS

Genes annotated directly: enables, IEA (13):
AKT1 ESR1 FOXK1 HDAC7 KSR1 PPP1R12A PRKCE RIPOR1 RPTOR SIK1 SYNPO2 TBC1D22A TBC1D22B

GO term: 14-3-3 protein binding
Binding to a 14-3-3 protein. A 14-3-3 protein is any of a large family of approximately 30kDa acidic proteins which exist primarily as homo- and heterodimers within all eukaryotic cells, and have been implicated in the modulation of distinct biological processes by binding to specific phosphorylated sites on diverse target proteins, thereby forcing conformational changes or influencing interactions between their targets and other molecules. Each 14-3-3 protein sequence can be roughly divided into three sections: a divergent amino terminus, the conserved core region and a divergent carboxy-terminus. The conserved middle core region of the 14-3-3s encodes an amphipathic groove that forms the main functional domain, a cradle for interacting with client proteins.
Identifier: GO:0071889
Parent terms: is a protein binding
